CDHR3 (Homo sapiens): relations recorded in curated interaction databases

CDHR3 interacts with ARHGAP25 (IntAct) [PMID 32814053]; CCT8 (IntAct) [PMID 32814053]; CLN3 (IntAct) [PMID 32814053]; CLSTN1 (BioGRID) [PMID 33961781]; CXorf38 (IntAct/BioGRID) [PMID 32296183]; EXOG (BioGRID) [PMID 33961781]; NEIL2 (IntAct/BioGRID) [PMID 32296183]; PARVG (IntAct/BioGRID) [PMID 32296183]; PLXNB2 (BioGRID) [PMID 33961781]; PYGB (BioGRID) [PMID 33961781]; SRP9 (IntAct) [PMID 32814053].